# establishment of cell polarity (GO:0030010)

Organism: Rattus norvegicus
Source: miEAA, GO Annotations indirect mature

microRNAs (5):
- rno-miR-1-3p
- rno-miR-145-5p
- rno-miR-26a-5p
- rno-miR-320-3p
- rno-miR-378a-3p
